Organism: Homo sapiens
Source: Enrichr library PFOCR Pathways 2023
Set type: genes read from a pathway figure of a published paper
Resource: https://pfocr.wikipathways.org/

Genes (9):
CAV1, ICAM1, IGF1, MTOR, NOX1, NOX4, NOX5, PAH, VCAM1

Set: PMC4818578 F2
Study: PMC4818578
